anterior abdominal wall undifferentiated pre-muscle mass
Mus musculus, Alliance of Genome Resources curated wild-type expression

Identifier: EMAPA:17746
Parent terms: part of anterior abdominal wall musculature
Aspect: anatomical structure

Genes expressed here (1):
- Cyp26a1 (cytochrome P450, family 26, subfamily a, polypeptide 1): (TS21, RNA in situ) PMID:10354487
